SYNJ2BP (Homo sapiens): relations recorded in curated interaction databases

SYNJ2BP interacts with ABCC2 (BioGRID) [PMID 22939629]; ABCD3 (BioGRID) [PMID 22939629]; ACTB (HPRD) [PMID 11673475]; ACTN1 (BioGRID) [PMID 31536960]; ACTN4 (BioGRID) [PMID 31536960]; ACVR2A (BioGRID/HPRD) [PMID 11882656, 15451561]; ACVR2B (BioGRID/HPRD) [PMID 11882656]; ADRB2 (BioGRID) [PMID 23798571]; AKAP14 (IntAct/BioGRID) [PMID 26186194, 28514442, 33961781]; APP (BioGRID) [PMID 21832049]; AQP6 (IntAct/BioGRID) [PMID 32296183]; ARHGAP19 (BioGRID) [PMID 31536960]; ATP1B3 (BioGRID) [PMID 31536960]; CD55 (BioGRID) [PMID 22939629]; CD79A (IntAct/BioGRID) [PMID 32296183]; CDC42 (BioGRID) [PMID 31536960]; CFTR (IntAct) [PMID 36012204]; COQ9 (BioGRID) [PMID 27499296]; CPLX4 (IntAct/BioGRID) [PMID 32296183]; CREB3L1 (IntAct/BioGRID) [PMID 32296183]; CYB561 (IntAct/BioGRID) [PMID 32296183]; CYB5B (BioGRID) [PMID 31536960]; DAD1 (BioGRID) [PMID 31536960]; DIO2 (BioGRID) [PMID 31536960]; DLL1 (IntAct) [PMID 24025447].
SYNJ2BP interacts with DLL4 (IntAct) [PMID 24025447]; DPYSL4 (BioGRID) [PMID 33961781]; EBP (IntAct/BioGRID) [PMID 32296183]; EGLN3 (BioGRID) [PMID 26972000]; ELOVL5 (IntAct/BioGRID) [PMID 32296183]; ELOVL7 (IntAct/BioGRID) [PMID 32296183]; ERGIC3 (IntAct/BioGRID) [PMID 32296183]; ESYT1 (IntAct/BioGRID) [PMID 22119785, 33961781]; F2RL1 (BioGRID) [PMID 33961781]; FAM210B (IntAct/BioGRID) [PMID 32296183]; FAM234A (BioGRID) [PMID 31536960]; FCER1G (BioGRID) [PMID 32296183]; FFAR1 (BioGRID) [PMID 33961781]; FLOT1 (BioGRID) [PMID 33961781]; FLOT2 (BioGRID) [PMID 33961781]; FPR2 (BioGRID) [PMID 33961781]; GLIPR1L2 (BioGRID) [PMID 31536960]; GLMP (BioGRID) [PMID 31536960]; GP9 (BioGRID) [PMID 33961781]; GPBAR1 (BioGRID) [PMID 33961781]; GPR182 (BioGRID) [PMID 33961781]; GPR45 (BioGRID) [PMID 33961781]; GPR55 (BioGRID) [PMID 33961781]; HGS (BioGRID) [PMID 31536960]; HK1 (BioGRID) [PMID 31536960].
SYNJ2BP interacts with HNF4A (BIND) [PMID 14988562]; HSP90B2P (BioGRID) [PMID 31536960]; ISLR (BioGRID) [PMID 33961781]; KARS1 (BioGRID) [PMID 33961781]; KCNK1 (BioGRID) [PMID 33961781]; KPRP (BioGRID) [PMID 31536960]; LHFPL5 (IntAct/BioGRID) [PMID 32296183]; LRP1 (BioGRID/HPRD) [PMID 10827173]; LRP2 (BioGRID/HPRD) [PMID 10827173]; LRP8 (BioGRID) [PMID 10827173]; M6PR (BioGRID) [PMID 31536960]; MEDAG (IntAct/BioGRID) [PMID 32296183]; MFSD4A (BioGRID) [PMID 33961781]; MGAT4B (BioGRID) [PMID 22939629]; MRPL42 (BioGRID) [PMID 33961781]; MRPL44 (BioGRID) [PMID 22939629]; MRPL45 (BioGRID) [PMID 22939629]; MRPL58 (BioGRID) [PMID 22939629]; NT5E (BioGRID) [PMID 22939629]; ONECUT1 (BIND) [PMID 14988562]; OPTN (BioGRID) [PMID 31723608]; OTULIN (BioGRID) [PMID 33961781]; P2RY2 (BioGRID) [PMID 33961781]; P4HA2 (BioGRID) [PMID 31536960]; PINX1 (IntAct) [PMID 17353931].
SYNJ2BP interacts with PRDX2 (BioGRID) [PMID 31536960]; PRKCSH (BioGRID) [PMID 31536960]; PRNP (IntAct/BioGRID) [PMID 29791485]; PROM1 (BioGRID) [PMID 31536960]; PRPSAP1 (BioGRID) [PMID 33961781]; QARS1 (BioGRID) [PMID 33961781]; RALBP1 (BioGRID/HPRD) [PMID 11882656]; REEP4 (IntAct/BioGRID) [PMID 32296183]; RELL2 (BioGRID) [PMID 33961781]; REPS2 (HPRD) [PMID 11882656]; RPS6KA1 (BioGRID) [PMID 30726710]; RRBP1 (BioGRID) [PMID 33961781]; S1PR1 (BioGRID) [PMID 33961781]; S1PR4 (BioGRID) [PMID 33961781]; SCAMP2 (BioGRID) [PMID 31536960]; SDF2 (BioGRID) [PMID 31536960]; SEL1L (BioGRID) [PMID 22939629]; SHMT2 (BioGRID) [PMID 31536960]; SLC10A6 (IntAct/BioGRID) [PMID 32296183]; SLC1A5 (BioGRID) [PMID 31536960]; SLC25A12 (BioGRID) [PMID 31536960]; SLC2A1 (BioGRID) [PMID 33961781]; SLC7A8 (IntAct/BioGRID) [PMID 32296183]; STARD3NL (BioGRID) [PMID 31536960]; STX3 (BioGRID) [PMID 31536960].
SYNJ2BP interacts with SYNGR1 (BioGRID) [PMID 33961781]; SYNGR2 (BioGRID) [PMID 33961781]; SYNJ2 (BioGRID/HPRD) [PMID 10357812]; TARS3 (BioGRID) [PMID 33961781]; TFRC (BioGRID) [PMID 31536960]; THEM5 (IntAct/BioGRID) [PMID 32296183]; THY1 (BioGRID) [PMID 31536960]; TLCD4 (IntAct/BioGRID) [PMID 32296183]; TMEM101 (IntAct/BioGRID) [PMID 32296183]; TMEM14B (IntAct/BioGRID) [PMID 32296183]; TMEM150A (BioGRID) [PMID 33961781]; TMEM184A (BioGRID) [PMID 33961781]; TMEM242 (IntAct/BioGRID) [PMID 32296183]; TMEM72 (BioGRID) [PMID 33961781]; TOMM22 (BioGRID) [PMID 31536960]; TOMM40 (BioGRID) [PMID 31536960]; TOMM5 (BioGRID) [PMID 31536960]; TOR1AIP2 (BioGRID) [PMID 31536960]; TRIM67 (BioGRID) [PMID 36215168]; TSC22D1 (BioGRID) [PMID 33961781]; TSC22D3 (BioGRID) [PMID 33961781]; TSPAN15 (BioGRID) [PMID 33961781]; UBQLN1 (BioGRID) [PMID 27345149]; USHBP1 (IntAct/BioGRID) [PMID 25416956, 32296183]; VANGL1 (BioGRID) [PMID 33961781].
SYNJ2BP interacts with VANGL2 (BioGRID) [PMID 33961781]; VIPR1 (BioGRID) [PMID 33961781]; VIPR2 (BioGRID) [PMID 33961781]; VSIG4 (BioGRID) [PMID 33961781]; WDR1 (BioGRID) [PMID 31536960]; WIF1 (BioGRID) [PMID 33961781]; ZMPSTE24 (BioGRID) [PMID 22939629].